# mefenamic acid

Organism: Homo sapiens
Source: DSigDB
Evidence: ChEMBL activity

Targets (7):
- CYP1A2 (cytochrome P450 family 1 subfamily A member 2): AC50 5011.87 nM
- CYP2C19 (cytochrome P450 family 2 subfamily C member 19)
- CYP2C9 (cytochrome P450 family 2 subfamily C member 9): AC50 7943.28 nM; Potency 7943.3 nM
- CYP2D6 (cytochrome P450 family 2 subfamily D member 6 (gene/pseudogene))
- CYP3A4 (cytochrome P450 family 3 subfamily A member 4)
- HIF1A (hypoxia inducible factor 1 subunit alpha): Potency 10000.0 nM
- TDP1 (tyrosyl-DNA phosphodiesterase 1): Potency 11.2 nM
